GO term: FACT complex
Species: Homo sapiens
Database: Gene Ontology annotations
Description: A histone chaperone complex that facilitates nucleosome disassembly and reassembly upon DNA or RNA polymerase passage.
Identifier: GO:0035101
Synonyms: Facilitates chromatin transcription complex
Parent terms: is a transcription elongation factor complex; part of chromatin
Aspect: cellular component
Evidence codes: IBA biological aspect of ancestor; IDA direct assay; IEA electronic annotation; IPI physical interaction

Genes annotated directly (4):
- MMS22L (MMS22 like, DNA repair protein): colocalizes with, IDA PMID:21055985
- SSRP1 (structure specific recognition protein 1): part of, IDA PMID:12934006; IPI PMID:16902406; IBA
- SUPT16H (SPT16 homolog, facilitates chromatin remodeling subunit): part of, IPI PMID:16902406; IEA; IBA
- TONSL (tonsoku like, DNA repair protein): colocalizes with, IDA PMID:21055983
